GO term: error-prone translesion synthesis
Species: Xenopus tropicalis
Database: Gene Ontology annotations
Description: The conversion of DNA-damage induced single-stranded gaps into large molecular weight DNA after replication by using a specialized DNA polymerase or replication complex to insert a defined nucleotide across the lesion. This process does not remove the replication-blocking lesions and causes an increase in the endogenous mutation level. For example, in E. coli, a low fidelity DNA polymerase, pol V, copies lesions that block replication fork progress. This produces mutations specifically targeted to DNA template damage sites, but it can also produce mutations at undamaged sites.
Identifier: GO:0042276
Synonyms: mutagenic PRR
Parent terms: is a translesion synthesis
Aspect: biological process
Evidence codes: IBA biological aspect of ancestor; IEA electronic annotation

Genes annotated directly (2):
- primpol (primase and DNA directed polymerase): acts upstream of or within, IEA
- rev1 (REV1, DNA directed polymerase): acts upstream of or within, IEA | involved in, IBA

Genes annotated directly: involved in, IBA (4):
pole2, polh, polk, rev3l
